Organism: Homo sapiens
Source: ChEA3 tissue library, brain
Content: genes co-expressed with the factor in samples of this tissue

Co-expressed genes (300):
RPS17, RPL11, RPL10A, RPL35, RPS20, RPL12, PABPC1, RPL22, RPL27, RPL36, RPLP2, RPL28, RPL24, RPS13, RPS23, RPS16, EIF4A1, RPL6, RPL14, RPL19, HMGN1, RPL32, RPL7A, RPL18, RPL17,
BTF3, RPL30, PTBP1, RPL35A, H3-3A, SERBP1, NACA, HNRNPM, RPSA, RPS21, RANBP1, NUCLEOLIN, LMNB1, RPL38, RPS26, RPL37, RPL13, HNRNPAB, RPS2, RPL26, RPL13A, RPS10, FAU, MARCKSL1, CTB-63M22.1,
RPS24, TCF3, TKT, ANP32B, RPS25, IGF2BP1, PRMT1, CFL1, NME2, RPS12, ODC1, RPS5, HNRNPUL1, RPS4X, PCBP2, PPP1R14B, AC010970.2, HNRNPD, UBA52, UBE2I, RALY, TMA7, RPS18, RPL31, RPS8,
RPL4, FAM110A, RPL18A, RPS15, RPL37A, FBL, RP11-621K7.1, LSM4, SERF2, PHB2, SNRPF, EEF1B2, AC016739.2, SRSF9, RPS28, NOP53, RPL27A, AC006386.1, AC012005.1, SMARCD1, CBX1, ZNF90, RPLP0, RPL8, RPL23A,
ILF3, LMNB2, RCN1, UBE2S, RPL17-C18orf32, KHDRBS1, RP11-452G18.2, FUS, RPS9, RPL36A, MDK, RP11-36C20.1, KHSRP, RBM3, TYMS, RPS6, NES, RPS7, RP11-864N7.2, HMGA1, LRRC75A, RPL23, NACA4P, FGFBP3, RPS19,
PTMA, AC018738.2, HINT1, MACROH2A2, RPS27, IGDCC3, DEK, RPL10, HES4, RPLP1, RACK1, EIF3F, SNRPB, PSMA7, NME4, COTL1, RPLP0P2, H1-10, RPS3, SLC25A3, LAPTM4B, PTMS, RPS29, RP11-314A20.1, RPL12P38,
HNRNPA3, RPL29, NDUFS6, C1QBP, ATP5F1E, PCBP1, COX5A, COX7C, SNRPD1, SMARCA4, PDIA4, AC090498.1, RPL36AL, CHD4, SNRPFP4, GATC, PPDPF, CD24, RPS12P5, SNRPA, CENPV, RAD9A, MIF, BAGE5, ATP5F1AP2,
SZRD1, GNB2, RNF122, RP11-290O12.1, EIF3H, POLR2L, SLC25A6, KDELR1, RPL41, CBX3, PRELID1, RPL23AP42, RPL5, LOC102724594, RP11-691N7.6, ATP5MG, CARHSP1, RPS28P7, TPT1, SNRPD3, PPP4C, EIF5AL1, AC062016.3, MIDN, DTX4,
GATAD2A, TSPAN18, H2AX, RP11-11A9.1, PABPN1, IDH2, RP11-445O16.2, EEF2, DUT, RP11-349G13.2, OR7L1P, PDAP1, SOX2, CRABP2, PFN1, MEX3A, RPS14, MSI1, RP13-766D20.1, OR2AF1P, LOC401913, GHC-602D8.2, RP11-576N17.2, AC000089.3, RANP9,
RP1-154J13.3, ANAPC11, TRBV24OR9-2, AGBL5, ZFP36L1, RP11-11A9.2, GADD45GIP1, GLRX5, METRN, BRI3, RP11-143H17.1, MTA1, CCND1, CTD-2287O16.3, RP11-326C3.4, AC107983.4, AC073850.6, CTD-2287O16.1, UQCRFS1P3, OR5M8, OR51A9P, TRIR, RP11-369K17.2, OR11M1P, PRICKLE4,
CTC-461H2.2, NR2F2, SELENOH, CTD-2248H3.1, RP3-476K8.4, TRBV23OR9-2, DHFR, RPS17P17, RP11-170L3.2, RAN, RP11-234P3.2, EEF1A1P40, OR5G3, MACROH2A1, DEFA9P, TRDJ3, ERH, RP11-395I6.1, VPS25P1, RP6-14C6.3, RFPL4AP1, DHX9, RP11-338I24.1, RP11-560O20.1, RP11-464I4.1,
AC092566.1, TRBV25OR9-2, RP11-160C18.4, CHCHD2P3, RPL23AP76, OR10U1P, RP11-449D8.3, UGT2A3P7, RP4-785J1.1, FAM166AP9, RP11-554D15.2, VIM, FKBP1AP3, TMEM258, MED15P4, DUSP21, RPL3P4, RP11-448N11.1, RP11-1137G4.5, ATP5MC3, RP11-421B23.2, UGT2B24P, IL6RP1, RP11-618I10.3, RP11-589M2.1

Transcription factor: YBX1 (Y-box binding protein 1)
